cytoplasmic vesicle
Xenopus laevis, Gene Ontology annotations

A vesicle found in the cytoplasm of a cell.

Identifier: GO:0031410
Parent terms: is a intracellular vesicle; part of cytoplasm
Child terms with annotated genes: GARP complex (5); endosome (550); Golgi-associated vesicle (44); transport vesicle (161); coated vesicle (141); endocytic vesicle (53); cytoplasmic vesicle membrane (641); chitosome (11); pigment granule (50); cytoplasmic vesicle lumen (5); secretory vesicle (134); granular vesicle (1)
Aspect: cellular component
Further genes annotated only to more specific terms: 896
Evidence codes: IDA direct assay; IEA electronic annotation; ISS sequence or structural similarity

Genes annotated directly (5):
- azin2.S (antizyme inhibitor 2 S homeolog): located in, ISS; IEA
- dvl2.L (dishevelled segment polarity protein 2 L homeolog): located in, IDA PMID:10427095; IDA PMID:10688669; IDA PMID:10698942; IEA
- pi4k2a.L (phosphatidylinositol 4-kinase type 2 alpha L homeolog): located in, ISS; IEA
- axin2l.L (axin 2 like L homeolog): located in, IDA PMID:10688669; IEA
- tbc1d23.S (TBC1 domain family member 23 S homeolog): located in, ISS; IEA

Genes annotated directly: located in, IEA (117):
- optn.S (optineurin S homeolog)
- snapin.L (SNAP-associated protein L homeolog)
- rab11a.S (RAB11A, member RAS oncogene family S homeolog)
- rab5b.L (RAB5B, member RAS oncogene family L homeolog)
- kcnq1.L (potassium channel, voltage gated KQT-like subfamily Q, member 1 L homeolog)
- rab11b.S (RAB11B, member RAS oncogene family gene 1 S homeolog)
- wdr11.L (WD repeat domain 11 L homeolog)
- uvrag.L (UV radiation resistance associated L homeolog)
- kcnk1.S (potassium channel, two pore domain subfamily K, member 1 S homeolog)
- sgk3.L (serum/glucocorticoid regulated kinase family member 3 L homeolog)
- tepsin.S (ENTH domain containing 2 S homeolog)
- tbc1d14.S (TBC1 domain family member 14 S homeolog)
- myo1c.L (myosin IC L homeolog)
- sgsm2.S (small G protein signaling modulator 2 S homeolog)
- usp6nl.S (USP6 N-terminal like S homeolog)
- traf7.L (TNF receptor associated factor 7 L homeolog)
- stx12.L (syntaxin 12 L homeolog)
- cope.S (COPI coat complex subunit epsilon S homeolog)
- bloc1s6.L (biogenesis of lysosomal organelles complex-1, subunit 6, pallidin L homeolog)
- tbc1d2b.S (TBC1 domain family member 2B S homeolog)
- arcn1.L (archain 1 L homeolog)
- sgk3.S (serum/glucocorticoid regulated kinase family member 3 S homeolog)
- kif16b.L (kinesin family member 16B L homeolog)
- cracr2a.S (calcium release activated channel regulator 2A S homeolog)
- snapin.S (SNAP-associated protein S homeolog)
- rab11b.2.S (RAB11B, member RAS oncogene family, gene 2 S homeolog)
- plekhf2.S (pleckstrin homology and FYVE domain containing 2 S homeolog)
- htr2a.L (5-hydroxytryptamine (serotonin) receptor 2A, G protein-coupled L homeolog)
- rab5b.S (RAB5B, member RAS oncogene family S homeolog)
- fnbp1.L (formin binding protein 1 L homeolog)
- vamp7.L (vesicle associated membrane protein 7 L homeolog)
- pla2g4f.L (phospholipase A2 group IVF L homeolog)
- vps45.S (vacuolar protein sorting 45 homolog S homeolog)
- XB5993342.S (provisional ortholog of IST1 factor associated with ESCRT-III S homeolog)
- kcnk6.L (potassium channel, two pore domain subfamily K, member 6 L homeolog)
- tbc1d7.L (TBC1 domain family member 7 L homeolog)
- neu1.L (neuraminidase 1 (lysosomal sialidase) L homeolog)
- rab11a.L (RAB11A, member RAS oncogene family L homeolog)
- tbc1d12.L (TBC1 domain family member 12 L homeolog)
- tmem163.L (transmembrane protein 163 L homeolog)
- usp6nl2.L (USP6 N-terminal-like protein 2 L homeolog)
- oprl1.L (opiate receptor-like 1 L homeolog)
- grp.S (gastrin releasing peptide S homeolog)
- kcnk1.L (potassium channel, two pore domain subfamily K, member 1 L homeolog)
- htr2a.S (5-hydroxytryptamine (serotonin) receptor 2A, G protein-coupled S homeolog)
- arhgef2.L (Rho/Rac guanine nucleotide exchange factor 2 L homeolog)
- rab11b.L (RAB11B, member RAS oncogene family gene 1 L homeolog)
- c5ar1.S (complement C5a receptor 1 S homeolog)
- fchsd1.S (FCH and double SH3 domains 1 S homeolog)
- uvrag.S (UV radiation resistance associated S homeolog)
- usp6nl.L (USP6 N-terminal like L homeolog)
- socs1.L (suppressor of cytokine signaling 1 L homeolog)
- rab11fip4.S (RAB11 family interacting protein 4 (class II) S homeolog)
- tmem163.S (transmembrane protein 163 S homeolog)
- tbc1d12.S (TBC1 domain family member 12 S homeolog)
- clvs2.L (clavesin 2 L homeolog)
- tbc1d14.L (TBC1 domain family member 14 L homeolog)
- sgsm2.L (small G protein signaling modulator 2 L homeolog)
- vamp7.S (vesicle associated membrane protein 7 S homeolog)
- ist1.S (increased sodium tolerance 1 homolog S homeolog)
- lnpep.L (leucyl/cystinyl aminopeptidase L homeolog)
- cope.L (COPI coat complex subunit epsilon L homeolog)
- ap2b1.L (adaptor related protein complex 2 subunit beta 1 L homeolog)
- myoc.L (myocilin, trabecular meshwork inducible glucocorticoid response L homeolog)
- acsbg1.L (acyl-CoA synthetase bubblegum family member 1 L homeolog)
- kcnk7.L (potassium channel, two pore domain subfamily K, member 7 L homeolog)
- vipas39.L (VPS33B interacting protein, apical-basolateral polarity regulator, spe-39 homolog L homeolog)
- n4bp3.S (NEDD4 binding protein 3 S homeolog)
- arhgef2.S (Rho/Rac guanine nucleotide exchange factor 2 S homeolog)
- ap1b1.L (adaptor related protein complex 1 subunit beta 1 L homeolog)
- optn.L (optineurin L homeolog)
- rabep1.L (rabaptin, RAB GTPase binding effector protein 1 L homeolog)
- anxa13.S (annexin A13 S homeolog)
- socs1.S (suppressor of cytokine signaling 1 S homeolog)
- ap1b1.S (adaptor related protein complex 1 subunit beta 1 S homeolog)
- kcnk6.S (potassium channel, two pore domain subfamily K, member 6 S homeolog)
- traf7.S (TNF receptor associated factor 7 S homeolog)
- rab5a.S (RAB5A, member RAS oncogene family S homeolog)
- c5ar1.L (complement C5a receptor 1 L homeolog)
- pla2g4a.L (phospholipase A2 group IVA L homeolog)
- ptpn23.S (protein tyrosine phosphatase, non-receptor type 23 S homeolog)
- slc30a7.L (solute carrier family 30 (zinc transporter), member 7 L homeolog)
- oprl1.S (opiate receptor-like 1 S homeolog)
- arrb1.S (arrestin beta 1 S homeolog)
- fgfr2.L (fibroblast growth factor receptor 2 L homeolog)
- has3.S (hyaluronan synthase 3 S homeolog)
- agfg1.S (ArfGAP with FG repeats 1 S homeolog)
- ap2b1.S (adaptor related protein complex 2 subunit beta 1 S homeolog)
- myoc.S (myocilin, trabecular meshwork inducible glucocorticoid response S homeolog)
- ist1.L (increased sodium tolerance 1 homolog L homeolog)
- ptpn23.L (protein tyrosine phosphatase, non-receptor type 23 L homeolog)
- rab5a.L (RAB5A, member RAS oncogene family L homeolog)
- tbc1d2b.L (TBC1 domain family member 2B L homeolog)
- fnbp1l.S (formin binding protein 1 like S homeolog)
- fgfr2.S (fibroblast growth factor receptor 2 S homeolog)
- grp.L (gastrin releasing peptide L homeolog)
- plekhf2.L (pleckstrin homology and FYVE domain containing 2 L homeolog)
- kcnq1.S (potassium channel, voltage gated KQT-like subfamily Q, member 1 S homeolog)
- tmem35a.L (transmembrane protein 35 L homeolog)
- usp6nl2.S (USP6 N-terminal-like protein 2 S homeolog)
- anxa13.L (annexin A13 L homeolog)
- fnbp1l.L (formin binding protein 1 like L homeolog)
- slc30a7.S (solute carrier family 30 (zinc transporter), member 7 S homeolog)
- sytl2.S (synaptotagmin like 2 S homeolog)
- rab11b.2.L (RAB11B, member RAS oncogene family, gene 2 L homeolog)
- mapk8ip3.L (mitogen-activated protein kinase 8 interacting protein 3 L homeolog)
- rab11fip4.L (RAB11 family interacting protein 4 (class II) L homeolog)
- hcrt.L (hypocretin (orexin) neuropeptide precursor L homeolog)
- rab5c.L (RAB5C, member RAS oncogene family L homeolog)
- rab44.L (RAB44, member RAS oncogene family L homeolog)
- n4bp3.L (NEDD4 binding protein 3 L homeolog)
- atm.L (ATM serine/threonine kinase L homeolog)
- fgfr1.L (fibroblast growth factor receptor 1 L homeolog)
- sytl2.L (synaptotagmin like 2 L homeolog)
- sigmar1.L (sigma non-opioid intracellular receptor 1 L homeolog)
- bloc1s6.S (biogenesis of lysosomal organelles complex-1, subunit 6, pallidin S homeolog)
- rab23.S (RAB23, member RAS oncogene family S homeolog)

Genes annotated directly: located in, ISS (4):
marchf2.S, pgap3.L, slc30a9.S, snx33.S
